GO term: positive regulation of clathrin coat assembly
Species: Sus scrofa
Database: Gene Ontology annotations
Description: Any process that activates or increases the frequency, rate or extent of clathrin coat assembly.
Identifier: GO:1905445
Synonyms: positive regulation of clathrin cage assembly; up regulation of clathrin cage assembly; up regulation of clathrin coat assembly; up-regulation of clathrin cage assembly; up-regulation of clathrin coat assembly; upregulation of clathrin cage assembly
Parent terms: is a positive regulation of protein-containing complex assembly; is a regulation of clathrin coat assembly
Regulates: positively regulates clathrin coat assembly
Aspect: biological process
Evidence codes: IEA electronic annotation

Genes annotated directly (1):
- HIP1R (huntingtin interacting protein 1 related): involved in, IEA
